# hypokalemia

Organism: Rattus norvegicus
Source: Alliance of Genome Resources disease annotations
Evidence codes: IEP expression pattern; IMP mutant phenotype

Abnormally low potassium concentration in the blood. It may result from potassium loss by renal secretion or by the gastrointestinal route, as by vomiting or diarrhea. It may be manifested clinically by neuromuscular disorders ranging from weakness to paralysis, by electrocardiographic abnormalities (depression of the T wave and elevation of the U wave), by renal disease, and by gastrointestinal disorders. (Dorland, 27th ed)

Associated genes (4):
- Akr1b1 (aldo-keto reductase family 1 member B1): marker, IEP PMID:17409277
- Atp12a (ATPase H+/K+ transporting non-gastric alpha2 subunit): marker, IEP PMID:9729517
- Kcnj16 (potassium inwardly-rectifying channel, subfamily J, member 16): implicated, IMP (Kcnj16<em1Mcwi>) PMID:28931751; IMP PMID:28931751
- Rhcg (Rh family, C glycoprotein): marker, IEP PMID:21753075

Identifier: DOID:4500
Synonyms: hypokalemias; hypopotassemia; hypopotassemias; potassium deficiency disorder
Parent terms: is a mineral metabolism disease; is a Water-Electrolyte Imbalance
